GO term: NADPH-iron-sulfur [2Fe-2S] protein oxidoreductase activity
Species: Schizosaccharomyces pombe
Database: Gene Ontology annotations
Description: Catalysis of the reaction: 2 oxidized [2Fe-2S]-[protein] + NADPH = 2 reduced [2Fe-2S]-[protein] + NADP+ + H+.
Identifier: GO:0160246
Parent terms: is a oxidoreductase activity, acting on iron-sulfur proteins as donors, NAD or NADP as acceptor
Aspect: molecular function
Evidence codes: IEA electronic annotation; ISO sequence orthology

Genes annotated directly (1):
- tah18 (NADPH-dependent diflavin oxidoreductase Tah18): enables, IEA; ISO
